Gene set: Congenital muscular dystrophy without intellectual disability ORPHA:370980
Species: Homo sapiens
Database: Enrichr library Orphanet Augmented 2021
Set type: genes associated with a disease
Resource: http://www.orphadata.org/

Genes (104):
- AARS2 (alanyl-tRNA synthetase 2, mitochondrial)
- ABCB8 (ATP binding cassette subfamily B member 8)
- ABL1 (ABL proto-oncogene 1, non-receptor tyrosine kinase)
- ANKRD13B (ankyrin repeat domain 13B)
- ANKRD52 (ankyrin repeat domain 52)
- AP2A2 (adaptor related protein complex 2 subunit alpha 2)
- AP3D1 (adaptor related protein complex 3 subunit delta 1)
- ARFGAP1 (ARF GTPase activating protein 1)
- B4GAT1 (beta-1,4-glucuronyltransferase 1)
- CDAN1 (codanin 1)
- CDH24 (cadherin 24)
- CLSTN1 (calsyntenin 1)
- CNTNAP1 (contactin associated protein 1)
- CRAMP1 (cramped chromatin regulator 1)
- CRPPA (CDP-L-ribitol pyrophosphorylase A)
- CUL7 (cullin 7)
- DCTN1 (dynactin subunit 1)
- DDB1 (damage specific DNA binding protein 1)
- DGCR8 (DGCR8 microprocessor complex subunit)
- DHX30 (DExH-box helicase 30)
- DMPK (DM1 protein kinase)
- DYNC1H1 (dynein cytoplasmic 1 heavy chain 1)
- EDC4 (enhancer of mRNA decapping 4)
- ELAC2 (elaC ribonuclease Z 2)
- ELP1 (elongator acetyltransferase complex subunit 1)
- EMC1 (ER membrane protein complex subunit 1)
- EXOC7 (exocyst complex component 7)
- FBXO10 (F-box protein 10)
- FGD1 (FYVE, RhoGEF and PH domain containing 1)
- FKRP (fukutin related protein)
- FKTN (fukutin)
- FOXK2 (forkhead box K2)
- FXR2 (FMR1 autosomal homolog 2)
- GANAB (glucosidase II alpha subunit)
- GCN1 (GCN1 activator of EIF2AK4)
- GPR107 (G protein-coupled receptor 107)
- GPSM1 (G protein signaling modulator 1)
- GTF3C1 (general transcription factor IIIC subunit 1)
- HYOU1 (hypoxia up-regulated 1)
- ILF3 (interleukin enhancer binding factor 3)
- INPP5E (inositol polyphosphate-5-phosphatase E)
- IPO13 (importin 13)
- IPO9 (importin 9)
- KLC2 (kinesin light chain 2)
- LLGL1 (LLGL scribble cell polarity complex component 1)
- LONP1 (lon peptidase 1, mitochondrial)
- LSS (lanosterol synthase)
- LZTR1 (leucine zipper like post translational regulator 1)
- MAN1B1 (mannosidase alpha class 1B member 1)
- MAPK12 (mitogen-activated protein kinase 12)
- MAST2 (microtubule associated serine/threonine kinase 2)
- MBTPS1 (membrane bound transcription factor peptidase, site 1)
- MCM3AP (minichromosome maintenance complex component 3 associated protein)
- MEGF8 (multiple EGF like domains 8)
- MLLT1 (MLLT1 super elongation complex subunit)
- MYBBP1A (MYB binding protein 1a)
- NAT14 (N-acetyltransferase 14 (putative))
- NCDN (neurochondrin)
- NEURL4 (neuralized E3 ubiquitin protein ligase 4)
- NFE2L1 (NFE2 like bZIP transcription factor 1)
- NLGN2 (neuroligin 2)
- PIP4K2B (phosphatidylinositol-5-phosphate 4-kinase type 2 beta)
- PKD1 (polycystin 1, transient receptor potential channel interacting)
- PLXNA1 (plexin A1)
- POFUT1 (protein O-fucosyltransferase 1)
- POFUT2 (protein O-fucosyltransferase 2)
- POLR1A (RNA polymerase I subunit A)
- POMGNT1 (protein O-linked mannose N-acetylglucosaminyltransferase 1 (beta 1,2-))
- POMT1 (protein O-mannosyltransferase 1)
- POMT2 (protein O-mannosyltransferase 2)
- PRRC2A (proline rich coiled-coil 2A)
- PRRC2B (proline rich coiled-coil 2B)
- PTDSS2 (phosphatidylserine synthase 2)
- RABL6 (RAB, member RAS oncogene family like 6)
- RPAP1 (RNA polymerase II associated protein 1)
- SCRIB (scribble planar cell polarity protein)
- SMG5 (SMG5 nonsense mediated mRNA decay factor)
- SNAPC4 (small nuclear RNA activating complex polypeptide 4)
- SPINDOC (spindlin interactor and repressor of chromatin binding)
- SPRN (shadow of prion protein)
- STK25 (serine/threonine kinase 25)
- SUGP2 (SURP and G-patch domain containing 2)
- SUN1 (Sad1 and UNC84 domain containing 1)
- TAOK2 (TAO kinase 2)
- THOP1 (thimet oligopeptidase 1)
- TMEM201 (transmembrane protein 201)
- TNPO2 (transportin 2)
- UBA1 (ubiquitin like modifier activating enzyme 1)
- UBFD1 (ubiquitin family domain containing 1)
- USP22 (ubiquitin specific peptidase 22)
- USP35 (ubiquitin specific peptidase 35)
- USP5 (ubiquitin specific peptidase 5)
- VARS2 (valyl-tRNA synthetase 2, mitochondrial)
- WDR5 (WD repeat domain 5)
- WDR6 (WD repeat domain 6)
- WIZ (WIZ zinc finger)
- ZBTB12 (zinc finger and BTB domain containing 12)
- ZC3H7B (zinc finger CCCH-type containing 7B)
- ZDHHC8 (zDHHC palmitoyltransferase 8)
- ZFP41 (ZFP41 zinc finger protein)
- ZFTA (zinc finger translocation associated)
- ZMYM3 (zinc finger MYM-type containing 3)
- ZNF512B (zinc finger protein 512B)
- ZNF629 (zinc finger protein 629)
